split septin rings
Candida albicans SC5314, Gene Ontology annotations

A pair of rings that flank the site of cell division, formed by splitting of the septin ring (or collar) prior to cytokinesis; this double ring structure is thought to trap proteins needed for cytokinesis or the formation of the new membrane or cell wall between the two septin rings. Split septin rings are known to occur in budding yeast cells and probably occur in other cell types as well.

Identifier: GO:0032176
Parent terms: is a septin cytoskeleton; part of cytoskeleton
Child terms with annotated genes: cellular bud neck split septin rings (1)
Aspect: cellular component
Evidence codes: IEA electronic annotation

Genes annotated directly (1):
- CDC12 (septin): located in, IEA

Further genes annotated to more specific terms (1):
BNR1
